Organism: Macaca mulatta
Source: Gene Ontology annotations
Aspect: molecular function
Evidence codes: IBA biological aspect of ancestor; IEA electronic annotation

Genes annotated directly (5):
- C2CD2L (C2CD2 like): enables, IBA; IEA
- TIPE3 (TNF alpha induced protein 8 like 3): enables, IBA
- PLTP: enables, IEA
- PITPNM3 (PITPNM family member 3): enables, IEA
- PITPNB: enables, IBA; IEA

Genes annotated directly: enables, IEA; IBA (4):
- PITPNM2
- PITPNM1
- PITPNA
- PITPNC1

GO term: phosphatidylinositol transfer activity
Removes phosphatidylinositol from a membrane or a monolayer lipid particle, transports it through the aqueous phase while protected in a hydrophobic pocket, and brings it to an acceptor membrane or lipid particle.
Identifier: GO:0008526
Synonyms: phosphatidylinositol carrier activity
Parent terms: is a lipid transfer activity
